cell fusion: abnormal
Saccharomyces cerevisiae S288C, Saccharomyces Genome Database phenotype annotations

The fusion of individual cells from each partner during mating.

Genes whose perturbation gives this phenotype (2):
- FIG1 (Fig1p): null, classical genetics, calcium-free medium, bilateral cell fusion defect where membrane and cell wall materials are incompletely removed; strong PMID:12878605
- IRR1 (cohesin subunit IRR1): reduction of function, classical genetics PMID:10028182
